# congenital disorder of glycosylation type IIi

Organism: Rattus norvegicus
Source: Alliance of Genome Resources disease annotations
Evidence codes: IEA electronic annotation

A congenital disorder of glycosylation type II that has material basis in a mutation of the COG5 gene on chromosome 7q22.3.

Associated genes (1):
- Cog5 (component of oligomeric golgi complex 5): implicated via orthology, IEA based on COG5 (Hsa)

Identifier: DOID:0070261
Synonyms: carbohydrate deficient glycoprotein syndrome type IIi; CDG2I; CDG IIi; CDGIIi; CDG syndrome type IIi; COG5-CDG
Parent terms: is a congenital disorder of glycosylation type II; is a autosomal recessive disease
